methionyl-tRNA aminoacylation
Candida tropicalis MYA-3404, Gene Ontology annotations

The process of coupling methionine to methionyl-tRNA, catalyzed by methionyl-tRNA synthetase. The methionyl-tRNA synthetase is a class-I synthetase. The activated amino acid is transferred to the 2'-OH group of a methionine-accetping tRNA. The 2'-O-aminoacyl-tRNA will ultimately migrate to the 3' position via transesterification.

Identifier: GO:0006431
Parent terms: is a tRNA aminoacylation for protein translation
Aspect: biological process
Evidence codes: IEA electronic annotation

Genes annotated directly (2):
- MSM1 (methionine--tRNA ligase): acts upstream of or within, IEA
- MES1 (methionine--tRNA ligase): acts upstream of or within, IEA
